# MP:0004955 increased thymus weight

Organism: Mus musculus
Source: Enrichr library MGI Mammalian Phenotype 2017
Set type: genes associated with a phenotype

Genes (15):
- Ppargc1a (peroxisome proliferative activated receptor, gamma, coactivator 1 alpha)
- Selenbp1 (selenium binding protein 1)
- Cdkn2a (cyclin dependent kinase inhibitor 2A)
- Kiss1r (KISS1 receptor)
- Slc22a6 (solute carrier family 22 (organic anion transporter), member 6)
- Mc2r (melanocortin 2 receptor)
- Vdr (vitamin D (1,25-dihydroxyvitamin D3) receptor)
- Bok (BCL2-related ovarian killer)
- Ets1 (Ets proto-oncogene 1, transcription factor)
- Il10 (interleukin 10)
- E2f1 (E2F transcription factor 1)
- Brca2 (breast cancer 2, early onset)
- Gadd45a (growth arrest and DNA-damage-inducible 45 alpha)
- Ryr2 (ryanodine receptor 2, cardiac)
- Fas (Fas cell surface death receptor)
